# Metabolic Diseases

Organism: Homo sapiens
Source: Enrichr library DisGeNET
Set type: genes associated with a disease
Resource: https://www.disgenet.org

Genes (419):
ABCA1, ABCA4, ABCC6, ABCD1, ACE2, ACKR3, ACSF3, ACY1, ADCY3, ADH1B, ADIG, ADIPOQ, ADIPOR1, ADRA1A, ADRA2B, ADRB2, ADRB3, ADSL, AGRP, AGTR1, AGTRAP, AGXT, AHR, AKR1C3, AKT2,
ALDH18A1, ALKBH7, ALPL, AMPD1, AMPD2, ANGPT1, ANGPTL4, AOC2, AOC3, AOX1, APLNR, APOA1, APOA5, APOC3, APOE, APRT, AQP2, AQP7, AR, ARG1, ARSA, ASNS, ATM, ATN1, ATP7A,
ATP7B, AUH, BCL2, BFAR, BMP4, BRCA2, BRS3, C2, CAPN10, CASP1, CASR, CAT, CAVIN3, CBLL2, CCL2, CCL28, CD180, CD36, CD38, CD74, CDKAL1, CDKN2A, CDKN2B-AS1, CERS6, CETP,
CFC1, CFH, CHGA, CHPT1, CLOCK, CNBP, CNR1, CNTF, COL11A2, COL9A1, COL9A2, COL9A3, COMP, CPE, CPS1, CPT1A, CPT2, CRBN, CREG1, CRP, CRY1, CSF2, CST3, CTNNA1, CTNNA3,
CTNNB1, CTSK, CTSL, CXCR6, CYBB, CYP1B1, CYP21A2, CYP2B6, CYP2C18, CYP2C19, CYP2C9, D2HGDH, DCTN4, DGAT1, DHDDS, DLD, DLL4, DNAJC15, DNM2, DSG1, DUSP1, EDN1, EDNRA, ENHO, ENPP2,
EPGN, ERN1, ESR2, ESRRA, ETFDH, ETHE1, F7, FAAH, FAH, FANCD2, FASN, FECH, FFAR2, FGA, FGF19, FGF21, FMO3, FOXO1, FSHR, FTO, FXN, G0S2, G6PC1, G6PD, GAD2,
GALC, GALK1, GALNS, GALNT3, GALT, GAST, GATA4, GBA1, GCDH, GCG, GCK, GHSR, GIP, GLA, GLUL, GNAS, GNPTAB, GPBAR1, GPR119, GPR18, GPR42, GPX1, GRK2, GRN, GSK3A,
GSK3B, GTF2H1, HADHA, HDAC9, HEXA, HGD, HIF1A, HMBS, HMOX1, HNF4A, HPRT1, HSD11B1, HSD17B6, HSPA1A, HSPA1B, HSPA8, HTC2, HTR2A, IARS1, IDH1, IDH2, IDUA, IFNL3, IGF2, IL10,
IL13, IL17D, IL1A, IL1B, IL1RN, IL27, IL31RA, IL37, IL6, INS, INSR, IPMK, IRF1, IRF3, IRS1, KAT2A, KAT2B, KAT5, KHDRBS1, KL, KLB, KLF11, KLF14, KLRC4-KLRK1, KLRK1,
KMT2A, L2HGDH, LAMC2, LCAT, LCN2, LDLR, LEP, LEPR, LGALS3, LINC01194, LMNA, LOX, LPA, LPAR2, LPIN1, LPIN2, LPL, LTA, MAF1, MAP3K5, MAPK10, MAPK8, MAT1A, MBOAT4, MC4R,
MCEE, MED13, MGAT2, MGAT4A, MGP, MIR107, MIR146A, MIR155, MIR17, MIR21, MIR223, MIR34A, MIR483, MIR539, MMUT, MOGAT2, MSC, MSTN, MT-CO2, MT-CO3, MT-TV, MTHFR, MTOR, MUL1, MYDGF,
NBN, NCOR2, NFE2L2, NFKB1, NLRC3, NLRP3, NME1, NOS3, NPC1L1, NPC2, NPPA, NPPB, NPY, NQO1, NR0B2, NR1H3, NR1H4, NR1I2, NR2C2, NR3C1, NR4A1, NR5A1, NRIP1, NUCB2, NUP62,
OCA2, OSM, OTC, PAH, PARP1, PBX1, PCCA, PCCB, PCSK9, PEA15, PGM1, PIK3CG, PKD1, PKM, PLA2G4A, PMM2, PNP, PNPLA2, PNPLA3, PON1, PPARA, PPARD, PPARG, PPARGC1A, PPARGC1B,
PPL, PPOX, PRKAA1, PRKAA2, PRKAB1, PRKAG2, PRKN, PRL, PRM3, PSEN1, PTEN, PTH, PTPN1, PTPN11, PYCARD, PYGM, RBP4, REN, RETN, RNR2, RNU1-1, RORA, RPIA, RPS19, RPS6KB1,
RRAD, S100A12, SCAP, SCD, SCN8A, SELENOS, SENP2, SERPINA1, SERPINE1, SHBG, SIRT1, SIRT1-AS, SIRT3, SIRT6, SLC12A3, SLC13A1, SLC13A5, SLC22A1, SLC26A2, SLC26A3, SLC27A1, SLC2A1, SLC2A2, SLC2A4, SLC34A3,
SLC37A4, SLC9A6, SOD2, SPAG8, SPHK1, SPON2, SQSTM1, SREBF1, SSTR4, STAT3, STK11, TAFAZZIN, TALDO1, TAS2R9, TAT, TBPL2, TFE3, TGFB1, TLR4, TM7SF2, TNF, TNFRSF1B, TNMD, TP53, TPH2,
TPI1, TWIST1, TXN, TXNRD1, TYMS, UCP1, UCP2, UCP3, UPB1, UROD, UROS, WARS1, WARS2, WDR20, WWOX, XBP1, XDH, ZBTB7C, ZMPSTE24
